GO term: tricarboxylic acid cycle
Species: Candida tropicalis MYA-3404
Database: Gene Ontology annotations
Description: A nearly universal metabolic pathway in which the acetyl group of acetyl coenzyme A is effectively oxidized to two CO2 and four pairs of electrons are transferred to coenzymes. The acetyl group combines with oxaloacetate to form citrate, which undergoes successive transformations to isocitrate, 2-oxoglutarate, succinyl-CoA, succinate, fumarate, malate, and oxaloacetate again, thus completing the cycle. In eukaryotes the tricarboxylic acid is confined to the mitochondria. See also glyoxylate cycle.
Identifier: GO:0006099
Synonyms: citric acid cycle; Krebs cycle; oxidative TCA cycle; TCA cycle
Parent terms: is a primary metabolic process; part of aerobic respiration
Aspect: biological process
Evidence codes: IEA electronic annotation

Genes annotated directly: acts upstream of or within, IEA (13):
SDH12, CTRG_04772, SDH2, FUM12, IDH2, SDH1, CIT1, CTRG_01263, KGD2, KGD1, ACO1, SDH4, ACO2
